microRNA set: innate immune response (GO:0045087)
Species: Mus musculus
Database: miEAA, GO Annotations indirect mature

microRNAs (194):
mmu-let-7b-5p, mmu-let-7e-5p, mmu-miR-105, mmu-miR-106a-5p, mmu-miR-10a-5p, mmu-miR-10b-5p, mmu-miR-1187, mmu-miR-1192, mmu-miR-1195, mmu-miR-1198-5p, mmu-miR-1199-5p, mmu-miR-122-5p, mmu-miR-124-3p, mmu-miR-125b-2-3p, mmu-miR-1264-3p, mmu-miR-129-5p, mmu-miR-134-5p, mmu-miR-135a-5p, mmu-miR-136-5p, mmu-miR-139-5p, mmu-miR-141-3p, mmu-miR-142a-3p, mmu-miR-146a-3p, mmu-miR-146a-5p, mmu-miR-146b-5p,
mmu-miR-148a-3p, mmu-miR-148b-3p, mmu-miR-149-5p, mmu-miR-150-5p, mmu-miR-152-3p, mmu-miR-155-5p, mmu-miR-15a-5p, mmu-miR-16-5p, mmu-miR-17-5p, mmu-miR-181a-5p, mmu-miR-182-5p, mmu-miR-185-5p, mmu-miR-188-5p, mmu-miR-1894-5p, mmu-miR-1904, mmu-miR-1927, mmu-miR-1930-5p, mmu-miR-1942, mmu-miR-1946a, mmu-miR-1953, mmu-miR-1960, mmu-miR-19b-3p, mmu-miR-1b-5p, mmu-miR-200a-3p, mmu-miR-200b-3p,
mmu-miR-203-3p, mmu-miR-208a-5p, mmu-miR-20a-5p, mmu-miR-223-3p, mmu-miR-224-5p, mmu-miR-24-3p, mmu-miR-26a-5p, mmu-miR-27a-3p, mmu-miR-290a-5p, mmu-miR-291a-3p, mmu-miR-291b-3p, mmu-miR-292a-5p, mmu-miR-294-3p, mmu-miR-295-3p, mmu-miR-297b-3p, mmu-miR-298-5p, mmu-miR-301b-3p, mmu-miR-302a-3p, mmu-miR-302b-3p, mmu-miR-302d-3p, mmu-miR-3058-5p, mmu-miR-3065-5p, mmu-miR-3071-5p, mmu-miR-3075-5p, mmu-miR-3076-5p,
mmu-miR-3079-5p, mmu-miR-3082-5p, mmu-miR-3084-3p, mmu-miR-3086-3p, mmu-miR-3089-5p, mmu-miR-3093-5p, mmu-miR-3097-3p, mmu-miR-3097-5p, mmu-miR-30e-5p, mmu-miR-31-5p, mmu-miR-3103-3p, mmu-miR-3106-5p, mmu-miR-3110-5p, mmu-miR-324-3p, mmu-miR-329-3p, mmu-miR-33-5p, mmu-miR-338-5p, mmu-miR-339-5p, mmu-miR-340-5p, mmu-miR-343, mmu-miR-344d-3p, mmu-miR-344e-3p, mmu-miR-3470a, mmu-miR-3473a, mmu-miR-3473c,
mmu-miR-3473d, mmu-miR-34a-5p, mmu-miR-34b-5p, mmu-miR-3572-3p, mmu-miR-362-3p, mmu-miR-363-5p, mmu-miR-375-3p, mmu-miR-384-3p, mmu-miR-410-3p, mmu-miR-425-5p, mmu-miR-450b-5p, mmu-miR-451a, mmu-miR-466a-3p, mmu-miR-466a-5p, mmu-miR-466b-3p, mmu-miR-466b-5p, mmu-miR-466c-3p, mmu-miR-466c-5p, mmu-miR-466d-3p, mmu-miR-466d-5p, mmu-miR-466e-3p, mmu-miR-466e-5p, mmu-miR-466f, mmu-miR-466f-3p, mmu-miR-466f-5p,
mmu-miR-466g, mmu-miR-466h-3p, mmu-miR-466h-5p, mmu-miR-466i-3p, mmu-miR-466i-5p, mmu-miR-466j, mmu-miR-466k, mmu-miR-466l-5p, mmu-miR-466m-3p, mmu-miR-466m-5p, mmu-miR-466n-3p, mmu-miR-466n-5p, mmu-miR-466o-3p, mmu-miR-466o-5p, mmu-miR-466p-3p, mmu-miR-466p-5p, mmu-miR-466q, mmu-miR-467f, mmu-miR-467g, mmu-miR-484, mmu-miR-489-3p, mmu-miR-495-3p, mmu-miR-509-5p, mmu-miR-5098, mmu-miR-5101,
mmu-miR-511-3p, mmu-miR-5113, mmu-miR-5116, mmu-miR-5119, mmu-miR-5135, mmu-miR-532-3p, mmu-miR-541-5p, mmu-miR-542-5p, mmu-miR-544-3p, mmu-miR-544-5p, mmu-miR-546, mmu-miR-568, mmu-miR-592-5p, mmu-miR-664-3p, mmu-miR-665-3p, mmu-miR-669b-5p, mmu-miR-669c-3p, mmu-miR-669c-5p, mmu-miR-669f-3p, mmu-miR-669g, mmu-miR-669m-3p, mmu-miR-669m-5p, mmu-miR-669n, mmu-miR-674-5p, mmu-miR-690,
mmu-miR-693-3p, mmu-miR-7042-3p, mmu-miR-706, mmu-miR-709, mmu-miR-717, mmu-miR-741-3p, mmu-miR-742-3p, mmu-miR-743a-3p, mmu-miR-743b-3p, mmu-miR-758-3p, mmu-miR-759, mmu-miR-760-5p, mmu-miR-7b-5p, mmu-miR-804, mmu-miR-876-5p, mmu-miR-882, mmu-miR-883a-3p, mmu-miR-883b-3p, mmu-miR-9-5p
